Gene list: intimal
Species: Homo sapiens
Database: Harmonizome dataset GeneRIF Biological Term Annotations
Set type: biological term
Association: gene-biological term associations from literature-supported statements describing functions of genes
Measurement: association by literature curation

Genes (54):
TNF, YY1, CDKN2B, VEGFC, CDK4, LTBP1, NFE2L2, APOA5, VEGFA, MARCKS, CDKN1A, INHBA, CD40LG, PTGIR, IL17A, CREB1, MIR145, FHL5, TGFB1, PDGFA, ANKRD1, HGF, IL10, GJA1, SERPING1,
IFNG, FGF2, MAPK8, APOA1, TGFBR2, SCN9A, ABCA1, S100A9, IL6, CDH2, ANXA2, TP53, MMP9, PDGFB, CYBB, ILK, TGFBR1, IKBKE, MMP2, PTEN, CYBA, IL1B, MAPKAPK3, CXCL8, CCND1,
PIM1, SPP1, HMOX1, CRP
